Organism: Homo sapiens
Source: Gene Ontology annotations
Aspect: molecular function
Evidence codes: IBA biological aspect of ancestor; IDA direct assay; IEA electronic annotation

Genes annotated directly (3):
- CNIH3 (cornichon family AMPA receptor auxiliary protein 3): enables, IEA
- NALF1: enables, IDA PMID:32494638; IBA
- SNF8 (SNF8 subunit of ESCRT-II): enables, IDA (has input TRPC6) PMID:23171048

Genes annotated directly: enables, IBA (7):
CACNG2, CACNG3, CACNG4, CACNG5, CACNG7, CACNG8, NALF2

Further genes annotated to more specific terms (176):
KCNS1, NOS1, RASA3, STOM, KCNAB2, PRKG1, FXYD3, PHPT1, KCNIP4, DPP6, NEDD4, KCNIP3, NRXN1, CACNB4, GRM3, KCNE2, ANKRD36C, STOML3, GEM, TSPAN13, FXYD5, SCLT1, DLG1, LRRC52, FGF12,
PRKACA, YWHAH, NRXN2, KCNG3, PKP2, ADRB2, CAV1, GLRX, STIM2, SGK1, PRKACG, ATP2A2, ARFGAP2, STAC, STX1A, SCN1B, SLC30A1, STAC2, ARPP19, KCNV1, COMMD1, HPCAL4, STIMATE, KCNE4, CACHD1,
DRD2, LRRC26, SUMO1, OXSR1, AGT, ATP2B4, KCNAB3, PDE4B, CHRNA7, KCNF1, TNNI3, GNB1, CABP5, KCNB1, CHP1, CACNG6, REM2, STOML1, SRI, AKT1, RANGRF, FGF13, KCNIP1, KCNG2, MCUB,
FXYD4, TMPRSS3, KCNE3, KCNMB1, GRM2, FHL1, KCNB2, SMDT1, SGK2, CACNB1, KCNMB2, KCNIP2, GRM7, PDE4D, CACNG1, CFTR, KCNV2, ITPR1, CACNB3, SCN3B, SCN4B, PTPN3, CABP4, STIM1, AMBP,
SGK3, UNC93A, SCN2B, PCSK9, FXYD1, FKBP1A, AMIGO1, NHERF4, ANK3, KCNG4, ACTN2, WWP2, KCNMB4, LAMP2, GPD1L, LAMP1, CAV3, CALM2, KCNE5, ABCC9, ENSA, FXYD6, CALM1, SNTA1, KCNG1,
FGF11, FLNA, RACK1, TMEM168, WNK4, KCNK2, GSTM2, KCNS2, CALM3, ATP2A3, FKBP1B, PRKCB, TMC7, FXYD2, GPLD1, KCNS3, REM1, NPY2R, DPP10, DRD4, PRKACB, KCNAB1, KCNE1, ANO9, NEDD4L,
FXYD7, MICU1, FXYD6P3, RRAD, BSND, CLCN2, NPY, RASA1, ANK2, GNG2, DDI2, SLC5A3, BCL2, PACSIN3, YWHAE, STAC3, FGF14, LRRC55, LRRC38, CABP1, CAMK2D, CABP2, STK39, AKAP9, NHERF1,
KCNMB3

GO term: channel regulator activity
Binds to and modulates the activity of a channel. A channel catalyzes energy-independent facilitated diffusion, mediated by passage of a solute through a transmembrane aqueous pore or channel.
Identifier: GO:0016247
Parent terms: is a transporter regulator activity
Child terms with annotated genes: channel inhibitor activity (47); channel activator activity (19); ion channel regulator activity (174)
